Set: hsa-miR-598-3p
Species: Homo sapiens
Database: Harmonizome dataset MiRTarBase microRNA Targets
Link: http://mirtarbase.mbc.nctu.edu.tw/php/detail.php?mirtid=MIRT040482
Set type: microRNA
Association: target gene-microRNA associations from low-throughput or high-throughput microRNA targeting studies
Measurement: association by data aggregation

Genes (15):
SPIN1, CASP8AP2, TNPO2, C1orf174, CCT7, BCOR, PTMA, H4C5, WASHC2C, URI1, NPM1, GTF3C1, HIVEP2, NUCLEOLIN, CALM2
